# POZ domain binding

Organism: Canis lupus familiaris
Source: Gene Ontology annotations
Aspect: molecular function
Evidence codes: IEA electronic annotation

Binding to a POZ (poxvirus and zinc finger) domain of a protein, a protein-protein interaction domain found in many transcription factors.

Genes annotated directly (2):
- ATXN1 (ataxin 1): enables, IEA
- ATXN1L (ataxin 1 like): enables, IEA

Identifier: GO:0031208
Synonyms: broad-complex, tramtrack, and bric-a-brac domain binding; BTB domain
Parent terms: is a protein domain specific binding
